# Prostate cancer in father 20107 13

Organism: Homo sapiens
Source: Enrichr library UK Biobank GWAS v1
Set type: genes mapped to variants associated with a trait
Resource: https://www.ukbiobank.ac.uk/tag/gwas/

Genes (9):
- HNF1B (HNF1 homeobox B)
- HOXB13 (homeobox B13)
- KRT8 (keratin 8)
- MMP16 (matrix metallopeptidase 16)
- MYEOV (myeloma overexpressed)
- NUDT11 (nudix hydrolase 11)
- POU5F1B (POU class 5 homeobox 1B)
- SLC22A1 (solute carrier family 22 member 1)
- SPINT2 (serine peptidase inhibitor, Kunitz type 2)
